Organism: Homo sapiens
Source: miEAA, miRTarBase mature

microRNAs (36):
hsa-miR-4649-3p, hsa-miR-1827, hsa-miR-510-5p, hsa-miR-7977, hsa-miR-940, hsa-miR-6780a-5p, hsa-miR-4722-5p, hsa-miR-1273h-5p, hsa-miR-6893-5p, hsa-miR-661, hsa-miR-4478, hsa-miR-4728-5p, hsa-miR-4433a-3p, hsa-miR-3689c, hsa-miR-7160-5p, hsa-miR-6785-5p, hsa-miR-3192-5p, hsa-miR-6883-5p, hsa-miR-4768-3p, hsa-miR-6799-5p, hsa-miR-4695-5p, hsa-miR-6779-5p, hsa-miR-3689a-3p, hsa-miR-6884-5p, hsa-miR-6078,
hsa-miR-149-3p, hsa-miR-3929, hsa-miR-6808-5p, hsa-miR-30b-3p, hsa-miR-3689b-3p, hsa-miR-3664-3p, hsa-miR-512-5p, hsa-miR-7106-5p, hsa-miR-485-5p, hsa-miR-5690, hsa-miR-665

microRNA set: PPEF2
